Transcription factor: SOHLH1 (spermatogenesis and oogenesis specific basic helix-loop-helix 1)
Species: Homo sapiens
Database: ChEA3 tissue library, osteoblast
Content: genes co-expressed with the factor in samples of this tissue

Co-expressed genes (300):
ADAM24P, DEFB104B, RP11-483E23.3, RP11-493E3.2, RP11-541H12.1, SMUG1P1, TUBB8P10, RP11-63N3.2, CTA-369K23.1, MTND5P34, OR7E16P, RP11-8J9.5, TAAR5, MARK2P15, OR1D4, HSPE1P16, KCNK18, MTND2P6, RP11-1217F2.21, SPATA31E2P, GCGR, PRKACG, NTF6A, AC012075.1, AC013269.5,
CARD17P, CTB-60E11.12, CTC-258N23.3, CTD-2210A23.1, DEFB104A, GS1-590J6.2, IGLVI-68, LRRC72, MTND4LP26, OR4H12P, OR51A3P, OR51F2, OR52B4, RBM22P1, RP11-688H10.1, RP11-864N7.1, TEX28, OR52E3P, RP11-72M10.8, RP11-630H24.4, RP11-314N2.2, MTND2P11, MED6P1, FAM231A, ATP5MFP6,
OR7E160P, RP11-647P12.2, RPL5P2, AMD1P2, CTB-118P15.3, KIR2DS3, MTCO1P20, OR8B6P, PROKR2, RP11-335E8.1, RP11-474C8.5, ST6GALNAC2P1, BRD7P6, RP11-114H7.3, OR5BR1P, RPS3AP40, OR2W4P, OR5BH1P, ARHGAP42P1, KIR2DS2, PLPPR1, TRAV6, AC002523.1, AC006335.10, AC009491.2,
AC062016.1, AC062022.1, AC069513.1, AC097533.1, AC133104.2, APCS, ARAFP1, BNIP3P35, C11orf98P1, CDY2A, CDY6P, CFC1B, CYP2A7P1, DEFB107A, DPPA2P4, FAM90A16, GPR42, HIGD1AP6, HMGN1P32, HSFY6P, IFNA14, IGKV1OR2-6, IGLV3-7, IGLV4-69, KB-1073A2.1,
KRT16P2, LL22NC03-84E4.8, MTCYBP1, MTND6P11, MTND6P12, MTND6P8, OR11Q1P, OR13D2P, OR2AS1P, OR4A19P, OR4C10P, OR4E1, OR4U1P, OR52L2P, OR5AM1P, OR5W2, OR8B1P, OR8B9P, OR9G9, RARRES2P10, RBMY2BP, RETN, RP1-207H1.2, RP11-101K23.1, RP11-107E21.1,
RP11-1217F2.17, RP11-1217F2.22, RP11-1396O13.14, RP11-143N13.4, RP11-158L12.2, RP11-288D15.1, RP11-289E15.1, RP11-292K15.2, RP11-314A15.3, RP11-336F14.1, RP11-344N17.15, RP11-347H15.6, RP11-359P18.8, RP11-361F19.1, RP11-367O10.1, RP11-408E5.6, RP11-432I13.5, RP11-475F14.1, RP11-481L19.2, RP11-50O21.1, RP11-598G2.1, RP11-65B23.5, RP11-707M1.9, RP11-81M19.1, RP11-993B23.1,
RP4-742C19.12, RP5-905H7.7, RPL12P40, RPL12P49, RPL23AP26, RPL23AP54, RPL31P57, RPS15AP7, RPS28P8, SUMO2P4, TRAJ45, TRAJ52, TREML5P, TSPY11P, TSPY13P, UBTFL1, USP9YP12, GNPATP, IGHV3-37, IGHVIV-44-1, MTCO3P31, MTND3P8, RP1-20N18.4, RP11-265D19.8, RP11-511P7.4,
RPL35AP22, SPPL2C, TRAV21, TRBV27, AC009784.4, AC010141.6, AC016907.2, AC083760.1, AC087392.1, AP000438.4, BUB1P1, CTC-339O9.2, DEFB107B, HLA-DPA3, IGHV1OR15-9, IGHV1OR21-1, IGHV3-32, IGKV1-35, IGLL4P, IGLV3-17, IGLV3-27, IGLV5-37, KRT90P, KRTAP19-11P, MTCO1P9,
MTND3P3, MTND6P15, OFD1P18Y, OR4A11P, OR4A2P, OR4A47, OR7E103P, OR5AO1P, OR5D14, OR7E5P, OR9K2, OR9P1P, REG1B, RP11-138C24.2, RP11-151M7.1, RP11-19P22.7, RP11-235G24.2, RP11-281H11.2, RP11-285A15.1, RP11-294J22.5, RP11-362I1.2, RP11-404F10.6, RP11-415H23.4, RP11-572H4.1, RP11-573C10.1,
RP11-690D19.4, RP11-72M10.5, RP11-805L22.1, RP4-668E10.2, RPS26P24, SLC20A1P1, SURF6P1, THEMIS3P, TRAJ39, TRAJ53, TRAV11, TRAV4, TRAV9-2, TSPY10, TUBB4BP4, UBTFL5, USP12PY, USP9YP17, VN1R4, WFDC9, RP3-431C21.1, CTD-2315A10.2, KIR3DL2, OR51V1, POU5F1P2,
RP11-589M2.1, AGTR2, GAPDHP49, GLUD1P4, MARK2P12, RP11-25D10.2, TARS2P1, TRAV13-1, TUBB4BP3, RP11-561N12.8, RPS12P10, RP11-25C15.1, AC009494.3, RP11-1394O16.1, MRPL45P1, FNDC3CP, TRAJ7, MAGEB4, RP11-272J7.6, NXPH1, SDR42E1P1, OR7E8P, CT45A3, AC016909.2, CTD-2377D24.2,
RP11-162O12.1, PAGE4, RP11-520H14.1, RP11-193H5.7, LRRC52, CFAP53P1, CUBNP1, OR10J7P, OR10W1, CCT6P4, AC007967.2, RP11-1396O13.13, MAPKAPK5P1, PPP1R26P2, TRAV19, OR51C4P, RP11-813B8.1, RP11-72I2.1, AC090625.1, GTF2IP3, RP11-518K17.4, CTC-280C13.1, DUX4L47, MTND5P21, NLRP9P1
